Organism: Homo sapiens
Source: Enrichr library Rummagene transcription factors
Set type: gene sets mined from supplementary tables of open-access papers
Resource: https://rummagene.com/

Genes (34):
ADCYAP1, ANK3, APP, BEX1, BEX2, BTBD8, BTG1, CA10, CADPS, CALM1, CALM2, CAMK2N1, CCNG2, CDKN1C, CRYBG3, EEF1A2, FEZF2, IGFBP5, IRX6, LHX4, LY6H, MAP1B, NEFM, NETO1, PLPPR3,
PRPH, RALYL, RCOR2, SLC38A11, SYT1, TCEAL7, TMEM215, TSHZ2, ZNF385B

Set: PMC9052432-szac008 Suppl Supplementary Table s1.docx-11-POU3F1 POU3F1
Study: PMC9052432
